regulation of G2/M transition of mitotic cell cycle
Candida dubliniensis CD36, Gene Ontology annotations

Any signaling pathway that modulates the activity of a cell cycle cyclin-dependent protein kinase to modulate the switch from G2 phase to M phase of the mitotic cell cycle.

Identifier: GO:0010389
Synonyms: regulation of mitotic entry
Parent terms: is a regulation of mitotic cell cycle phase transition; is a regulation of cell cycle G2/M phase transition
Regulates: regulates G2/M transition of mitotic cell cycle
Child terms with annotated genes: positive regulation of G2/M transition of mitotic cell cycle (11); negative regulation of G2/M transition of mitotic cell cycle (22)
Aspect: biological process
Evidence codes: IEA electronic annotation

Genes annotated directly (2):
- CLB2 (B-type cyclin): acts upstream of or within, IEA
- CLB4 (B-type cyclin): acts upstream of or within, IEA

Further genes annotated to more specific terms (28):
- CD36_11630 (uncharacterized protein)
- SSK1 (mitogen-activated protein kinase kinase kinase)
- CD36_65610 (uncharacterized protein)
- CD36_73140 (Arf family guanine nucleotide exchange factor)
- BMH1 (14-3-3 family protein)
- IPL1 (aurora kinase)
- DBF2 (serine/threonine-protein kinase)
- KIN3 (serine/threonine protein kinase)
- ORC1 (origin recognition complex subunit 1)
- CDC55 (protein phosphatase 2A regulatory subunit)
- RCK2 (serine/threonine protein kinase)
- DDC1 (Ddc1p)
- PPH21 (phosphoprotein phosphatase 2A catalytic subunit)
- HTA1 (Hta1p)
- CD36_60470 (uncharacterized protein)
- HOG1 (mitogen-activated protein kinase)
- CDC14 (phosphoprotein phosphatase)
- CD36_22530 (protein kinase activating protein)
- TOR1 (phosphatidylinositol kinase-related protein kinase)
- RFC2 (replication factor C subunit 2)
- CDC5 (polo kinase)
- CDC6 (AAA family ATPase)
- RIM15 (protein kinase)
- GIN4 (protein kinase)
- MEC1 (protein kinase)
- CMK2 (calmodulin-dependent protein kinase)
- RAD53 (serine/threonine/tyrosine protein kinase)
- MEC3 (Mec3p)
